# PMC4317626 F1

Organism: Homo sapiens
Source: Enrichr library PFOCR Pathways 2023
Set type: genes read from a pathway figure of a published paper
Resource: https://pfocr.wikipathways.org/

Genes (9):
C2, C3, C5, CD46, CD55, CD55B, CD59, CD59B, TCN1

Study: PMC4317626
